Organism: Mus musculus
Source: miEAA, GO Annotations indirect mature

microRNAs (19):
- mmu-miR-106a-5p
- mmu-miR-135a-5p
- mmu-miR-149-5p
- mmu-miR-15a-5p
- mmu-miR-16-5p
- mmu-miR-17-5p
- mmu-miR-190a-5p
- mmu-miR-200b-3p
- mmu-miR-20a-5p
- mmu-miR-26a-5p
- mmu-miR-301b-3p
- mmu-miR-30e-5p
- mmu-miR-340-5p
- mmu-miR-34b-5p
- mmu-miR-425-5p
- mmu-miR-541-5p
- mmu-miR-758-3p
- mmu-miR-7b-5p
- mmu-miR-9-5p

microRNA set: mRNA polyadenylation (GO:0006378)
